Organism: Homo sapiens
Source: Enrichr library Rare Diseases GeneRIF Gene Lists
Set type: genes associated with a disease
Resource: https://www.ncbi.nlm.nih.gov/gene/about-generif

Genes (76):
- ADPRS (ADP-ribosylserine hydrolase)
- AIRE (autoimmune regulator)
- ANGPTL7 (angiopoietin like 7)
- APOL1 (apolipoprotein L1)
- B3GAT1 (beta-1,3-glucuronyltransferase 1)
- BCL2 (BCL2 apoptosis regulator)
- BCL2L1 (BCL2 like 1)
- BID (BH3 interacting domain death agonist)
- C3 (complement C3)
- CALCA (calcitonin related polypeptide alpha)
- CCK (cholecystokinin)
- CD19 (CD19 molecule)
- CD207 (CD207 molecule)
- CTLA4 (cytotoxic T-lymphocyte associated protein 4)
- CX3CL1 (C-X3-C motif chemokine ligand 1)
- CXCR1 (C-X-C motif chemokine receptor 1)
- DEFA1 (defensin alpha 1)
- DNAJC24 (DnaJ heat shock protein family (Hsp40) member C24)
- DPH5 (diphthamide biosynthesis 5)
- DTX3L (deltex E3 ubiquitin ligase 3L)
- EGFR (epidermal growth factor receptor)
- FGF4 (fibroblast growth factor 4)
- FGF7 (fibroblast growth factor 7)
- FOXP3 (forkhead box P3)
- GCG (glucagon)
- GIP (gastric inhibitory polypeptide)
- HBEGF (heparin binding EGF like growth factor)
- HGF (hepatocyte growth factor)
- HMGB1 (high mobility group box 1)
- HSP90AB1 (heat shock protein 90 alpha family class B member 1)
- IGF2 (insulin like growth factor 2)
- IL10 (interleukin 10)
- IL12B (interleukin 12B)
- IL13 (interleukin 13)
- IL1A (interleukin 1 alpha)
- IL1B (interleukin 1 beta)
- IL2 (interleukin 2)
- IL2RA (interleukin 2 receptor subunit alpha)
- IL33 (interleukin 33)
- IL4 (interleukin 4)
- IL4R (interleukin 4 receptor)
- IL7 (interleukin 7)
- IRF1 (interferon regulatory factor 1)
- ITGAX (integrin subunit alpha X)
- KMT5A (lysine methyltransferase 5A)
- LGR5 (leucine rich repeat containing G protein-coupled receptor 5)
- LILRB1 (leukocyte immunoglobulin like receptor B1)
- MMP7 (matrix metallopeptidase 7)
- MUC13 (mucin 13, cell surface associated)
- MYD88 (MYD88 innate immune signal transduction adaptor)
- NFKB1 (nuclear factor kappa B subunit 1)
- NTS (neurotensin)
- PARP1 (poly(ADP-ribose) polymerase 1)
- PARP14 (poly(ADP-ribose) polymerase family member 14)
- PARP9 (poly(ADP-ribose) polymerase family member 9)
- PDIA2 (protein disulfide isomerase family A member 2)
- PF4 (platelet factor 4)
- PIK3C2A (phosphatidylinositol-4-phosphate 3-kinase catalytic subunit type 2 alpha)
- PLAU (plasminogen activator, urokinase)
- PLAUR (plasminogen activator, urokinase receptor)
- POMC (proopiomelanocortin)
- PPIA (peptidylprolyl isomerase A)
- PYY (peptide YY)
- RAD51C (RAD51 paralog C)
- SCN1A (sodium voltage-gated channel alpha subunit 1)
- SCT (secretin)
- SERPINE1 (serpin family E member 1)
- SIRT1 (sirtuin 1)
- SOX2 (SRY-box transcription factor 2)
- TLR4 (toll like receptor 4)
- TNF (tumor necrosis factor)
- TRADD (TNFRSF1A associated via death domain)
- TXNRD1 (thioredoxin reductase 1)
- VEGFA (vascular endothelial growth factor A)
- VEGFC (vascular endothelial growth factor C)
- ZC3HAV1 (zinc finger CCCH-type containing, antiviral 1)

Gene list: Diphtheria
